Decreased Heart Right Ventricle Wall Thickness MP:0021160
Mus musculus, Enrichr library MGI Mammalian Phenotype Level 4 2024

Set type: genes associated with a phenotype
Resource: http://www.informatics.jax.org/

Genes (9):
- Gja1 (gap junction protein, alpha 1)
- Hspb7 (heat shock protein family B (small) member 7)
- Jun (Jun proto-oncogene, AP-1 transcription factor subunit)
- Mospd3 (motile sperm domain containing 3)
- Pdcd1 (programmed cell death 1)
- Pdlim3 (PDZ and LIM domain 3)
- Ppp1r13l (protein phosphatase 1, regulatory subunit 13 like)
- Rxra (retinoid X receptor alpha)
- Smad7 (SMAD family member 7)
